Gene set: GOBP_CELLULAR_RESPONSE_TO_CAMP
Species: Mus musculus
Database: MSigDB 2026.2.Mm, GO biological process
Description: cellular response to cAMP
Exact source: GO:0071320

Members (59):
Aanat, Adgrf1, Adipoq, Ahr, Akap6, Akap7, Akap9, Aqp1, Aqp9, Ass1, Atp5po, Cftr, Cps1, Crhbp, Crtc1, Crtc2, Crtc3, Dmtn, Eef2k, Ezr, Fbp1, Fdx1, Gata1, Gm45837, Got1,
Gpd1, Hcn1, Hcn2, Hcn3, Hcn4, Igfbp5, Inhbb, Inpp5k, Itpr1, Itpr2, Itpr3, Kcne1, Kcnq1, Lncbate10, Pck1, Pde4d, Penk, Pik3cg, Pkd2, Rap1a, Rap1b, Rapgef1, Rapgef2, Rapgef3, Rplp0,
Slc26a3, Slc26a6, Slc8a1, Slc8a3, Star, Stc1, Tifab, Wnt10b, Zfp36l1
